PNN (Homo sapiens): relations recorded in curated interaction databases

PNN interacts with ABT1 (BioGRID) [PMID 33961781]; ACE2 (BioGRID) [PMID 36057605]; ACIN1 (IntAct/BioGRID) [PMID 28514442, 30021884, 33961781]; AHCY (IntAct) [PMID 28877994]; AKAP17A (IntAct/BioGRID) [PMID 28514442, 33961781]; ANLN (BioGRID) [PMID 31586073]; API5 (BioGRID) [PMID 27684187]; AQR (IntAct/BioGRID) [PMID 28514442, 33961781]; AR (BioGRID) [PMID 33640491]; ARGLU1 (BioGRID) [PMID 33961781]; ARHGAP24 (IntAct/BioGRID) [PMID 32203420]; ATF1 (BioGRID) [PMID 29884807, 35271311]; B3GNT2 (BioGRID) [PMID 33961781]; BARD1 (BioGRID) [PMID 22990118]; BCAS2 (BioGRID) [PMID 33961781]; BCLAF1 (IntAct/BioGRID) [PMID 18794151, 28514442, 33961781]; BCR (BioGRID) [PMID 36736316]; BIRC3 (BioGRID) [PMID 30948266]; BMI1 (IntAct) [PMID 34316702]; BRD2 (BioGRID) [PMID 30554943]; BRD3 (BioGRID) [PMID 30554943]; BRD4 (BioGRID) [PMID 30554943, 32416067, 35987950]; BRD9 (BioGRID) [PMID 30554943]; BRDT (BioGRID) [PMID 30554943]; BTRC (BioGRID) [PMID 36199071].
PNN interacts with C1QTNF1 (BioGRID) [PMID 33961781]; C1orf35 (BioGRID) [PMID 33961781]; C2orf49 (IntAct/BioGRID) [PMID 30021884]; CALM1 (BioGRID) [PMID 35271311]; CALM2 (BioGRID) [PMID 35271311]; CALM3 (BioGRID) [PMID 35271311]; CAMKV (IntAct/BioGRID) [PMID 28514442, 32707033, 33961781]; CASC3 (IntAct/BioGRID) [PMID 28514442, 33961781]; CCDC9 (IntAct/BioGRID) [PMID 28514442, 33961781]; CCP110 (IntAct) [PMID 35709258]; CD2BP2 (BioGRID) [PMID 35271311]; CDC40 (IntAct/BioGRID) [PMID 28514442, 33961781]; CDC5L (IntAct/BioGRID) [PMID 20467437]; CDK11A (IntAct/BioGRID) [PMID 32707033]; CDK2 (BioGRID) [PMID 21319273]; CDK9 (BioGRID) [PMID 26209609]; CDKL2 (IntAct/BioGRID) [PMID 32707033]; CEP170 (IntAct) [PMID 35709258]; CEP192 (IntAct) [PMID 35709258]; CFAP20 (IntAct/BioGRID) [PMID 28514442, 33961781]; CFTR (IntAct) [PMID 26618866]; CHD4 (BioGRID) [PMID 28977666, 32744500]; CHMP4B (BioGRID) [PMID 31586073]; CHMP4C (BioGRID) [PMID 31586073]; CIT (BioGRID) [PMID 31586073].
PNN interacts with CLEC16A (BioGRID) [PMID 36538041]; CLK1 (BioGRID) [PMID 36736316]; CLK2 (IntAct/BioGRID) [PMID 23602568, 28514442, 33961781, 36736316]; CLK3 (IntAct/BioGRID) [PMID 28514442, 33961781, 36736316]; CNGB1 (HPRD) [PMID 16169070]; COX15 (IntAct/BioGRID) [PMID 29128334]; CPSF6 (BioGRID) [PMID 35271311]; CRNKL1 (IntAct/BioGRID) [PMID 28514442, 33961781]; CRY1 (IntAct) [PMID 23133559]; CSNK2A1 (IntAct/BioGRID) [PMID 22113938, 32707033]; CSNK2A2 (IntAct/BioGRID) [PMID 23455922]; CTBP1 (BioGRID/HPRD) [PMID 15542832]; CTBP2 (HPRD) [PMID 15542832]; CTTN (IntAct) [PMID 28877994]; CUL7 (BioGRID) [PMID 24711643]; DAXX (BioGRID) [PMID 33961781]; DCPS (BioGRID) [PMID 29478914]; DDX21 (BioGRID) [PMID 35271311]; DDX23 (BioGRID) [PMID 34079125]; DDX39B (BioGRID) [PMID 27684187]; DDX41 (IntAct/BioGRID) [PMID 25920683, 28514442, 33961781]; DDX60 (IntAct/BioGRID) [PMID 30833792]; DENND2D (IntAct/BioGRID) [PMID 26186194, 28514442, 33961781]; DHX8 (IntAct/BioGRID) [PMID 28514442, 34079125]; DLD (IntAct/BioGRID) [PMID 29128334].
PNN interacts with DLST (IntAct/BioGRID) [PMID 29128334]; DNM1L (IntAct/BioGRID) [PMID 29128334]; DOT1L (BioGRID) [PMID 35850772]; DYNC1I2 (HPRD) [PMID 16169070]; EDA (IntAct/BioGRID) [PMID 26186194, 28514442, 33961781]; EFTUD2 (BioGRID) [PMID 28515276]; EIF4A3 (IntAct/BioGRID) [PMID 23084401, 28514442, 33961781]; ELAVL2 (IntAct/BioGRID) [PMID 28514442, 33961781]; EPB41L1 (BioGRID) [PMID 33961781]; EPB41L2 (IntAct/BioGRID) [PMID 28514442, 33961781]; EPB41L3 (IntAct/BioGRID) [PMID 24366813, 33961781]; EPB41L5 (BioGRID) [PMID 31462741]; ERH (BioGRID) [PMID 33961781]; ESR2 (BioGRID) [PMID 29509190]; EXOSC2 (IntAct/BioGRID) [PMID 30021884]; FAM133A (BioGRID) [PMID 33961781]; FAM9A (IntAct/BioGRID) [PMID 26186194, 28514442]; FANCD2 (BioGRID) [PMID 31180492]; FMR1 (IntAct/BioGRID) [PMID 26949739]; FOS (IntAct) [PMID 20195357]; FUS (BioGRID) [PMID 29884807, 35271311]; FYTTD1 (IntAct/BioGRID) [PMID 28514442, 33961781]; GLDC (BioGRID) [PMID 34244482]; GPALPP1 (IntAct/BioGRID) [PMID 28514442]; GRK5 (BioGRID) [PMID 22952844].
PNN interacts with GSK3A (BioGRID) [PMID 27684187]; GSPT2 (BioGRID) [PMID 33961781]; H2BC21 (BioGRID) [PMID 35271311]; H4C1 (BioGRID) [PMID 30804502]; H4C11 (BioGRID) [PMID 30804502]; H4C12 (BioGRID) [PMID 30804502]; H4C13 (BioGRID) [PMID 30804502]; H4C14 (BioGRID) [PMID 30804502]; H4C15 (BioGRID) [PMID 30804502]; H4C16 (BioGRID) [PMID 30804502]; H4C2 (BioGRID) [PMID 30804502]; H4C3 (BioGRID) [PMID 30804502]; H4C4 (BioGRID) [PMID 30804502]; H4C5 (BioGRID) [PMID 30804502]; H4C6 (BioGRID) [PMID 30804502]; H4C8 (BioGRID) [PMID 30804502]; H4C9 (BioGRID) [PMID 30804502]; HDAC11 (IntAct/BioGRID) [PMID 23752268]; HMGB1 (IntAct/BioGRID) [PMID 29721183]; HNRNPA1 (BioGRID) [PMID 22446626]; HNRNPC (BioGRID) [PMID 33961781]; HSPA8 (BioGRID) [PMID 32687490]; IFI16 (BioGRID) [PMID 25693804]; ILF2 (BioGRID) [PMID 33961781]; ISY1 (IntAct/BioGRID) [PMID 28514442].
PNN interacts with ITK (IntAct/BioGRID) [PMID 32707033]; KCNE3 (BioGRID) [PMID 33961781]; KIF14 (BioGRID) [PMID 31586073]; KIF20A (BioGRID) [PMID 31586073]; KIF23 (BioGRID) [PMID 31586073]; KLHL20 (BioGRID) [PMID 33961781]; KRAS (BioGRID) [PMID 27684187]; KRT18 (BioGRID/HPRD) [PMID 10809736]; KRT19 (BioGRID/HPRD) [PMID 10809736]; KRT27 (IntAct/BioGRID) [PMID 32296183]; KRT8 (BioGRID/HPRD) [PMID 10809736]; LARP4B (BioGRID) [PMID 33961781]; LUC7L (IntAct/BioGRID) [PMID 26186194, 28514442, 33961781]; LUC7L2 (IntAct/BioGRID) [PMID 26186194, 28514442, 33961781]; LUZP4 (BioGRID) [PMID 25662211]; MAD2L1 (BioGRID) [PMID 33961781]; MAGOH (IntAct/BioGRID) [PMID 23084401, 26186194, 28514442]; MDK (IntAct/BioGRID) [PMID 28514442, 33961781]; MECOM (BioGRID) [PMID 30462309]; MED19 (IntAct) [PMID 15175163]; MEN1 (BioGRID) [PMID 35850772]; MKI67 (IntAct/BioGRID) [PMID 26949251]; MN1 (BioGRID) [PMID 31839203]; MYC (BioGRID) [PMID 29467282, 30415952, 35013218]; MYCN (BioGRID) [PMID 35013218].
PNN interacts with NAA40 (BioGRID) [PMID 33916271]; NAPA (IntAct) [PMID 28877994]; NAPG (IntAct) [PMID 28877994]; NCBP1 (IntAct) [PMID 32960270]; NCBP3 (IntAct/BioGRID) [PMID 26382858, 28514442, 32960270, 33961781, 34079125]; NCKAP1 (HPRD) [PMID 14578391]; NDUFAF1 (IntAct/BioGRID) [PMID 24344204]; NF2 (IntAct) [PMID 28514442]; NFKBIL1 (IntAct/BioGRID) [PMID 17353931, 33961781]; NKAP (IntAct/BioGRID) [PMID 28514442, 33961781]; NKAPD1 (IntAct/BioGRID) [PMID 26186194, 28514442, 33961781]; NKTR (IntAct/BioGRID) [PMID 28514442, 33961781]; NOG (BioGRID) [PMID 33961781]; NOS1AP (IntAct/BioGRID) [PMID 28514442, 33961781]; NR2C2 (BioGRID) [PMID 30463901]; NTRK1 (BioGRID) [PMID 25921289]; NUAK1 (IntAct/BioGRID) [PMID 32707033]; NUMA1 (BioGRID) [PMID 35271311]; NUP43 (BioGRID) [PMID 37689310]; NUPR1 (BioGRID) [PMID 32780723]; OBSL1 (BioGRID) [PMID 24711643]; ODF2 (IntAct) [PMID 35709258]; PABPC5 (BioGRID) [PMID 33961781]; PAIP1 (BioGRID) [PMID 33961781]; PARK7 (IntAct/BioGRID) [PMID 29128334].
PNN interacts with PARP1 (BioGRID) [PMID 35013556]; PCLAF (BioGRID) [PMID 21628590]; PDHA1 (IntAct/BioGRID) [PMID 29128334]; PDPK1 (IntAct) [PMID 16169070]; PES1 (IntAct/BioGRID) [PMID 28514442, 33961781]; PHGDH (IntAct) [PMID 28877994]; PINK1 (BioGRID) [PMID 31300519]; PIP4K2A (IntAct/BioGRID) [PMID 28514442, 33961781]; PLEKHA4 (BioGRID) [PMID 31091453]; PLEKHA7 (IntAct) [PMID 28877994]; PNISR (BIND/BioGRID) [PMID 14578391]; POC5 (IntAct) [PMID 35709258]; PPIAL4E (BioGRID) [PMID 30021884]; PPIAL4F (IntAct/BioGRID) [PMID 30021884]; PPIE (IntAct/BioGRID) [PMID 28514442, 33961781]; PPIG (IntAct/BioGRID/HPRD) [PMID 15358154, 28514442, 33961781]; PPP1CC (BioGRID) [PMID 30344098]; PRC1 (BioGRID) [PMID 31586073]; PRKN (BioGRID) [PMID 35509820, 35987950]; PRMT1 (BioGRID) [PMID 34728620]; PRP4K (IntAct/BioGRID/HPRD) [PMID 12077342, 23602568, 28514442, 33961781, 35271311]; PRPF19 (BioGRID) [PMID 33961781]; PRPF40A (IntAct/BioGRID) [PMID 26186194, 28514442, 33961781]; PSMC3 (BioGRID) [PMID 26186194]; PTGER3 (IntAct/BioGRID) [PMID 26186194, 28514442, 33961781].
PNN interacts with PUF60 (BioGRID) [PMID 33961781]; RALYL (IntAct/BioGRID) [PMID 26186194, 28514442]; RANBP9 (BioGRID) [PMID 35833506]; RBBP6 (IntAct/BioGRID) [PMID 28514442, 32460013, 33961781]; RBM12B (BioGRID) [PMID 34133714]; RBM14 (BioGRID) [PMID 35271311]; RBM22 (IntAct/BioGRID) [PMID 28514442, 33961781]; RBM33 (BioGRID) [PMID 35271311]; RBM39 (BioGRID) [PMID 16051665, 28302793, 35271311]; RBM42 (BioGRID) [PMID 35271311]; RBM6 (BioGRID) [PMID 35271311]; RBM8A (BioGRID) [PMID 35271311]; RBMX2 (BioGRID) [PMID 33961781]; RBX1 (BioGRID) [PMID 30349055]; RHOB (BioGRID) [PMID 34079125]; RIGI (BioGRID) [PMID 32513696]; RNF113A (BioGRID) [PMID 35819319]; RNF151 (BioGRID) [PMID 33961781]; RNF31 (BioGRID) [PMID 27545878]; RNF4 (BioGRID) [PMID 29180619]; RNF43 (BioGRID) [PMID 34702444]; RNPS1 (IntAct/DIP/BioGRID/HPRD) [PMID 14517304, 14729963, 17353931, 22388736, 26344197, 28514442 and 1 more]; RPL6 (BioGRID) [PMID 26344197]; RPN1 (IntAct) [PMID 28877994]; RPRD1B (IntAct) [PMID 28877994].
PNN interacts with RPSA (IntAct) [PMID 28877994]; RRBP1 (IntAct) [PMID 28877994]; RSBN1 (IntAct/BioGRID) [PMID 28514442, 33961781]; RSBN1L (IntAct/BioGRID) [PMID 28514442, 33961781]; RSPRY1 (IntAct) [PMID 28877994]; SAFB (IntAct) [PMID 28877994]; SAP18 (IntAct/DIP/BioGRID) [PMID 22388736, 33961781]; SARNP (IntAct/BioGRID) [PMID 28514442]; SCAF1 (IntAct/BioGRID) [PMID 28514442, 33961781]; SDC4 (IntAct) [PMID 28877994]; SEC13 (IntAct) [PMID 28877994]; SEC23A (IntAct) [PMID 28877994]; SEC23B (IntAct) [PMID 28877994]; SEC24C (IntAct) [PMID 28877994]; SEH1L (IntAct) [PMID 28877994]; SEMA7A (IntAct) [PMID 28877994]; SEPHS1 (IntAct) [PMID 28877994]; SEPTIN2 (IntAct) [PMID 28877994]; SEPTIN7 (IntAct) [PMID 28877994]; SERPINH1 (IntAct) [PMID 28877994]; SET (IntAct) [PMID 28877994]; SETD1A (IntAct) [PMID 28877994]; SF1 (IntAct) [PMID 28877994]; SF3A1 (BioGRID) [PMID 35271311]; SF3A2 (IntAct/BioGRID) [PMID 17332742, 35271311].
PNN interacts with SF3B1 (BioGRID) [PMID 35271311]; SFPQ (IntAct) [PMID 28877994]; SFSWAP (BioGRID) [PMID 33961781]; SGF29 (IntAct) [PMID 28877994]; SGTA (IntAct) [PMID 28877994]; SH3GL1 (IntAct) [PMID 28877994]; SH3KBP1 (IntAct) [PMID 28877994]; SHKBP1 (IntAct) [PMID 28877994]; SIPA1L3 (IntAct) [PMID 28877994]; SIRT7 (BioGRID) [PMID 22586326]; SLBP (IntAct) [PMID 28877994]; SLC16A11 (IntAct) [PMID 28666119]; SMN1 (IntAct) [PMID 28877994]; SMN2 (IntAct) [PMID 28877994]; SMOC1 (IntAct/BioGRID) [PMID 28514442]; SMTN (IntAct) [PMID 28877994]; SNIP1 (IntAct/BioGRID) [PMID 18794151, 26186194, 28514442, 30404004, 33961781]; SNRNP40 (BioGRID) [PMID 37689310]; SNRNP70 (IntAct/BioGRID) [PMID 28877994, 29802200]; SNRPA (BioGRID) [PMID 35271311]; SNRPA1 (BioGRID) [PMID 33961781]; SNRPB (BioGRID) [PMID 35271311]; SNRPB2 (BioGRID) [PMID 35271311]; SNRPC (BioGRID) [PMID 33961781, 35271311]; SNRPD2 (BioGRID) [PMID 35271311].
PNN interacts with SNRPF (BioGRID) [PMID 35271311]; SNW1 (IntAct/BioGRID) [PMID 18794151, 20467437, 28877994, 30021884]; SNX9 (IntAct) [PMID 28877994]; SOCS6 (BioGRID) [PMID 28883622]; SORBS1 (IntAct) [PMID 28877994]; SORBS2 (IntAct) [PMID 28877994]; SP7 (IntAct/BioGRID) [PMID 35140242]; SPINT1 (IntAct) [PMID 28877994]; SPTAN1 (IntAct) [PMID 28877994]; SPTBN1 (IntAct) [PMID 28877994]; SQSTM1 (IntAct) [PMID 28877994]; SRC (IntAct) [PMID 28877994]; SREK1 (IntAct/BioGRID) [PMID 14559993, 26186194, 28514442, 33961781]; SRPK1 (IntAct/BioGRID) [PMID 23602568, 28514442]; SRPK2 (IntAct/BioGRID) [PMID 23602568, 26167880, 32707033]; SRRM1 (BioGRID) [PMID 16159877, 26344197]; SRRM2 (BIND/IntAct/BioGRID/HPRD) [PMID 14578391, 16159877, 28514442, 28877994]; SRRT (IntAct) [PMID 28877994]; SRSF10 (IntAct/BioGRID) [PMID 28514442, 33961781]; SRSF11 (BioGRID) [PMID 33961781]; SRSF3 (BioGRID) [PMID 33961781]; SRSF4 (BIND/BioGRID/HPRD) [PMID 14578391, 33961781]; SRSF6 (BioGRID) [PMID 33961781]; SRSF7 (BioGRID) [PMID 33961781]; SSR1 (IntAct) [PMID 28877994].
PNN interacts with SSRP1 (BioGRID) [PMID 35271311]; STIP1 (BioGRID) [PMID 33239621]; STOML2 (IntAct) [PMID 28877994]; STON2 (IntAct) [PMID 28877994]; SUPT5H (BioGRID) [PMID 35271311]; TAF15 (BioGRID) [PMID 29884807]; TBK1 (BioGRID) [PMID 37506885]; TCEA2 (BioGRID) [PMID 17643375]; THRAP3 (IntAct/BioGRID) [PMID 18794151, 28514442, 33961781]; TNIP2 (BioGRID) [PMID 27609421]; TOE1 (IntAct) [PMID 16169070]; TOP1 (BioGRID) [PMID 35271311]; TOPORS (IntAct/BioGRID) [PMID 28514442, 33961781]; TP53 (IntAct) [PMID 34591642]; TRA2A (IntAct/BioGRID) [PMID 26186194, 28514442, 33961781]; TRIM67 (BioGRID) [PMID 36215168]; U2AF2 (IntAct/BioGRID) [PMID 26641092, 28514442, 33961781]; UBE2I (IntAct) [PMID 19549727]; UBE2O (BioGRID) [PMID 36273042]; USP11 (BioGRID) [PMID 36490346]; USP37 (BioGRID) [PMID 26299517]; USP7 (BioGRID) [PMID 36243803]; VAMP8 (IntAct) [PMID 16169070]; VANGL1 (IntAct/BioGRID) [PMID 28514442, 33961781]; VANGL2 (IntAct/BioGRID) [PMID 28514442, 33961781].
PNN interacts with WSB2 (IntAct/BioGRID) [PMID 28514442, 33961781]; WWP1 (BioGRID) [PMID 35264565]; XAB2 (IntAct/BioGRID) [PMID 28514442, 33961781]; YTHDC1 (BioGRID) [PMID 33961781]; YWHAG (IntAct/HPRD) [PMID 15324660, 17353931]; YWHAH (BioGRID) [PMID 33961781]; YWHAZ (IntAct) [PMID 17353931]; ZBTB2 (BioGRID) [PMID 33301849]; ZC3H11A (BioGRID) [PMID 33961781]; ZC3H14 (IntAct/BioGRID) [PMID 28514442, 33961781]; ZC3H18 (BioGRID) [PMID 26344197, 29298432]; ZCCHC17 (IntAct/BioGRID/HPRD) [PMID 12893261, 28514442, 33961781]; ZMYND11 (BioGRID) [PMID 25263594, 35705031]; ZRANB1 (BioGRID) [PMID 35944360].
PNN is in a complex with ALYREF (CORUM) [PMID 11991638]; AQR (CORUM) [PMID 11991638]; BCLAF1 (IntAct) [PMID 14681455, 18794151]; CACTIN (CORUM) [PMID 11991638]; CDC40 (CORUM) [PMID 11991638]; CDC5L (CORUM) [PMID 11991638]; CRNKL1 (CORUM) [PMID 11991638]; CWC15 (CORUM) [PMID 11991638]; CWC22 (CORUM) [PMID 11991638]; CWC27 (CORUM) [PMID 11991638]; DDX23 (CORUM) [PMID 11991638]; DDX41 (CORUM) [PMID 11991638]; DDX5 (CORUM) [PMID 11991638]; DHX35 (CORUM) [PMID 11991638]; DHX38 (CORUM) [PMID 11991638]; DHX8 (CORUM) [PMID 11991638]; EFTUD2 (CORUM) [PMID 11991638]; EIF4A3 (CORUM) [PMID 11991638]; ESS2 (CORUM) [PMID 11991638]; FRG1 (CORUM) [PMID 11991638]; GPATCH1 (CORUM) [PMID 11991638]; HNRNPA1 (CORUM) [PMID 11991638]; HNRNPA2B1 (CORUM) [PMID 11991638]; HNRNPA3 (CORUM) [PMID 11991638]; HNRNPC (CORUM) [PMID 11991638].
PNN is in a complex with HNRNPF (CORUM) [PMID 11991638]; HNRNPH1 (CORUM) [PMID 11991638]; HNRNPK (CORUM) [PMID 11991638]; HNRNPM (CORUM) [PMID 11991638]; HNRNPR (CORUM) [PMID 11991638]; HNRNPU (CORUM) [PMID 11991638]; ISY1 (CORUM) [PMID 11991638]; LSM2 (CORUM) [PMID 11991638]; LSM3 (CORUM) [PMID 11991638]; MAGOH (CORUM) [PMID 11991638]; MTREX (CORUM) [PMID 11991638]; PABPC1 (CORUM) [PMID 11991638]; PLRG1 (CORUM) [PMID 11991638]; PPIE (CORUM) [PMID 11991638]; PPIL1 (CORUM) [PMID 11991638]; PPIL3 (CORUM) [PMID 11991638]; PPWD1 (CORUM) [PMID 11991638]; PRP4K (CORUM) [PMID 11991638]; PRPF19 (CORUM) [PMID 11991638]; PRPF6 (CORUM) [PMID 11991638]; PRPF8 (CORUM) [PMID 11991638]; RALY (CORUM) [PMID 11991638]; RBM22 (CORUM) [PMID 11991638]; RBM8A (CORUM) [PMID 11991638]; RBMX (CORUM) [PMID 11991638].
PNN is in a complex with RNPS1 (IntAct) [PMID 14681455, 22388736, 29934576]; SAP18 (IntAct) [PMID 14681455, 22388736, 29934576]; SART1 (CORUM) [PMID 11991638]; SF3A1 (CORUM) [PMID 11991638]; SF3A2 (CORUM) [PMID 11991638]; SF3A3 (CORUM) [PMID 11991638]; SF3B1 (CORUM) [PMID 11991638]; SF3B2 (CORUM) [PMID 11991638]; SF3B3 (CORUM) [PMID 11991638]; SLU7 (CORUM) [PMID 11991638]; SNIP1 (IntAct) [PMID 14681455, 18794151]; SNRNP200 (CORUM) [PMID 11991638]; SNRNP40 (CORUM) [PMID 11991638]; SNRPA1 (CORUM) [PMID 11991638]; SNRPB (CORUM) [PMID 11991638]; SNRPB2 (CORUM) [PMID 11991638]; SNRPD1 (CORUM) [PMID 11991638]; SNRPD2 (CORUM) [PMID 11991638]; SNRPD3 (CORUM) [PMID 11991638]; SNRPE (CORUM) [PMID 11991638]; SNRPF (CORUM) [PMID 11991638]; SNRPG (CORUM) [PMID 11991638]; SNW1 (IntAct/CORUM) [PMID 11991638, 14681455, 18794151]; SRRM1 (CORUM) [PMID 11991638]; SRRM2 (CORUM) [PMID 11991638].
PNN is in a complex with SRSF1 (CORUM) [PMID 11991638]; SYF2 (CORUM) [PMID 11991638]; SYNCRIP (CORUM) [PMID 11991638]; TFIP11 (CORUM) [PMID 11991638]; THRAP3 (IntAct) [PMID 14681455, 18794151]; U2AF1 (CORUM) [PMID 11991638]; WDR83 (CORUM) [PMID 11991638]; XAB2 (CORUM) [PMID 11991638]; ZCCHC8 (CORUM) [PMID 11991638].